GO term: bleb
Species: Xenopus tropicalis
Database: Gene Ontology annotations
Description: A cell extension caused by localized decoupling of the cytoskeleton from the plasma membrane and characterized by rapid formation, rounded shape, and scarcity of organelles within the protrusion. Blebs are formed during apoptosis and other cellular processes, including cell locomotion, cell division, and as a result of physical or chemical stresses.
Identifier: GO:0032059
Synonyms: plasma membrane bleb
Parent terms: is a plasma membrane bounded cell projection
Aspect: cellular component
Evidence codes: IEA electronic annotation

Genes annotated directly (3):
- anln (anillin, actin binding protein): located in, IEA
- anln2 (anillin actin binding protein 2): located in, IEA
- rock1 (Rho-associated, coiled-coil containing protein kinase 1): located in, IEA
